Organism: Candida albicans SC5314
Source: Gene Ontology annotations
Aspect: biological process
Evidence codes: IMP mutant phenotype

Shown not to apply (1):
- SIR2 (Sir2p): acts upstream of or within, IMP PMID:27369382

GO term: recombination within rDNA repeats
Genetic recombination within the DNA of the genes coding for ribosomal RNA.
Identifier: GO:0045458
Synonyms: recombination within ribosomal DNA repeats
Parent terms: is a DNA recombination; is a maintenance of rDNA
